# resistance to chemicals: decreased (anidulafungin)

Organism: Saccharomyces cerevisiae S288C
Source: Saccharomyces Genome Database phenotype annotations

Genes whose perturbation gives this phenotype (3):
- MCD1 (kleisin alpha): conditional, classical genetics, permissive temperature (30°C), highly sensitive to anidulafungin, an echinocandin anti-fungal drug PMID:33683362
- SMC1 (cohesin subunit SMC1): conditional, classical genetics, permissive temperature (29°C), highly sensitive to anidulafungin, an echinocandin anti-fungal drug PMID:33683362
- SMC3 (cohesin subunit SMC3): conditional, classical genetics, permissive temperature (27°C), highly sensitive to anidulafungin, an echinocandin anti-fungal drug PMID:33683362

Parent terms: is a resistance to chemicals: decreased
